Organism: Homo sapiens
Source: Harmonizome dataset Tabula Sapiens Gene-Cell Associations
Set type: cell type
Association: gene-cell type associations by differential expression of gene across cell types
Measurement: gene expression by RNA-seq

Genes (100):
CXCL10, CCL20, CCL7, CCL3L1, IL4I1, SERPINB2, ZFAND2A, EREG, GPR132, MMP19, CCL3, HLA-DRB5, CCL4L2, IL1B, CXCL3, NRIP3, TRAF1, BCL2A1, TNIP3, TNF, IFI44L, RIPK2, ISG15, GPR84, CCRL2,
NFKBIE, SEMA6B, OR10G3, NLRP3, ABL2, CXCL8, IL10, SLC16A10, CCR5, PLAUR, SLC16A6, NINJ1, HSPA6, IFI6, ITGAX, PLIN2, OASL, CTSL, PHLDA1, INSIG1, DNAJA4, SLC2A5, GPR35, SERPINB9, SIGLEC10,
UPP1, AMPD3, DDX60L, EHD1, NCR3LG1, G0S2, ADAM8, GAL3ST4, HLA-DRB1, ALOX5AP, SMOX, PLK3, OAS3, ZNF267, IL23A, MX1, PTGS2, THBS1, LPXN, CXCL2, IRF7, CTSB, SRGN, CD80, RAB20,
RASGRP3, EPSTI1, FCGR2A, TNFRSF1B, NFKB1, GNA15, SLC43A2, FNIP2, GBP1, CCL4, RSAD2, SLC2A6, MAP3K8, SESN2, JARID2, CD300A, FCER1G, ARHGEF2, SAMSN1, CD44, MAP2K3, C5AR1, THAP2, SLC22A13, CTSD

Gene set: Uterus-macrophage
macrophage from uterus associated with CL_0000235 (Tabula Sapiens)
